# TSHZ3 (teashirt zinc finger homeobox 3)

Organism: Homo sapiens
Source: ChEA3 tissue library, urinary
Content: genes co-expressed with the factor in samples of this tissue

Co-expressed genes (300):
LINGO1, SERTM1, GSTM3P1, REEP1, JPH1, GSC, ZNF536, NKX2-2, VAX1, CYP26B1, RP11-552J9.9, CTB-33G10.1, GABRD, FOXI3, INSM1, PCDH8, RPL4P5, ALX4, PRAC1, ACTN2, DKK2, SLC18A3, SKI, SPHKAP, LOXHD1,
LMX1A, KIF26A, ADRA1D, ARX, NEUROD6, LRFN1, RP11-278L15.6, FRG2FP, GRP, SHISA7, RP11-552J9.11, C1QL2, AC073135.3, RP13-77O11.8, SSX15P, RP13-16H11.9, OR4E2, KRT40, SDK2, PAX7, SPPL2C, FSCN1P1, AMER2, NPM1P14, TAFA5,
ADGRA1, NXT1P1, GOT1L1, ENPP1, AC037459.4, TUBBP1, OR4E1, UGT3A2, KCNK18, EIF4A1P7, MLC1, EEF1A1P2, FKBP4P6, SOX1, PKNOX2, PKD1P6, FCGR2A, PBX2P1, ZNF598, STMN4, TENT5A, GBP1P1, ADARB2, ZNF703, NBPF17P,
TMEM114, ATP1A3, AC002069.5, SMIM45, SLC25A1P3, DRD2, LMTK1, ACTBP8, TPTE2, DNAJB5P1, CTC-327F10.1, BICC1, ADIPOR1P2, ESRRAP1, RP11-2C24.5, GJD2, FEM1AP2, FRG2C, AC003006.7, PHB1P11, ISL2, FOXB1, JAKMIP2, EPHA8, RP11-90H3.1,
NF1P5, FOXO3B, ZNF574, GATA6, DLG2, ZXDA, FFAR3, RBM20, RP13-34L8.7, RP11-710M11.1, MAPK8IP2, RP11-627K11.1, RPL27AP5, RPL7P54, RP11-274J2.1, HMX1, SCAND3, RP11-889L3.1, NTN3, RP11-578F21.10, GAPDHP2, AC009299.5, TMEM215, TUBB8P4, FAM90A14,
GBX2, NKX6-1, SSX19P, URB2, AC093698.1, PARP1P1, KRTAP4-11, BCOR, TNRC18P3, RPL7AP73, YY1, EEF1GP5, RP1-309K20.6, CTD-2571E19.3, RNPS1P1, HNRNPLP2, TCAF1P1, EGR4, PRELID3BP6, ZCCHC24, METTL8P1, RPSAP46, CTD-2375G15.1, RPS26P28, H2AC3P,
MNX1, LHFPL6, GLT8D2, TUBB8P8, RP11-12D5.5, EPB41L2, CEP57L1P1, BDP1, SLCO5A1, MYOM2, RP3-347M6.2, EEF1A1P8, AC006538.4, CNNM1, PRKCB, AP000354.2, NPTX1, RP11-41L14.1, AJM1, KCTD15, HRK, PPP1R26P1, NEU4, IGSF9B, KIF4B,
GSC2, ZEB2, ZNF282, RP11-206P5.2, ATF4P4, LRP3, RP5-1107A17.2, SYN1, PHB1P3, RGMB, ZNF807P, KRTAP10-6, KSR1P1, ZIC2, STEAP1, RP11-254A17.1, FAM90A5, TRMT9B, HMGB2P1, HMGB1P48, ARHGEF6, ZC3H4, POLR3D, ETF1P1, RPSAP4,
CHAT, RPS2P6, SETD1B, RP11-476M19.1, PELI2, RP11-125H8.1, RP11-424C20.2, GPSM1, MAP1B, RP11-728L1.1, LONRF1, YAP1P1, PRDM6, BTF3P4, SPEN, ELK2AP, ZNF142, CCNL1, RPL9P18, SLC24A3, MKRN4P, RPL5P1, TUBBP10, HSPA8P8, AC003002.4,
TLX3, RPL7AP30, PTCH1, SSX6P, BCORL1, HOXA11, CTD-2033A16.2, FZD8, TLE3, ANKRD18DP, HSP90AA4P, PRR18, CDC42SE1, SHANK1, ARHGAP20, CASKIN1, ATP5F1AP3, RPSAP2, RPS2P52, PAICSP6, RP11-561B11.1, DDR2, PRRC2A, ADAMTS2, KRTAP10-13P,
ZEB1, HNRNPFP1, AC011530.4, NFIX, ERICH3, RCC2P7, FOXO3, MKNK2P1, IGDCC4, HSP90AA2P, RPS2P45, SP9, KSR1, CHCHD2P6, RPL3P8, RP11-38O23.7, BRINP2, KRT18P17, JMY, GNG13, CCDC166, TASL, BRD9P2, FOXD1, BAK1P2,
AC103564.6, ZCCHC14, SLC35F1, RP11-395C17.1, SPHAR, NHP2P2, RP11-483K5.2, FNDC8, RP11-227D13.2, GJC2, GDAP1L1, TNKS, KMT2B, EN2, ZNF37CP, PALM2AKAP2, KLF12, TWNK, BCLAF1P1, ZNF318, FMR1, CLVS2, GATA4, FOXF1, CCT7P2
